Organism: Homo sapiens
Source: Harmonizome dataset CTD Gene-Disease Associations
Set type: disease
Association: gene-disease associations by manual literature curation
Measurement: association by literature curation

Genes (16):
WNT3 CCND1 PIK3CD CTNNB1 EIF4E GSK3B AK1 MTOR ARHGAP29 EIF4EBP1 WNT10A CASP7 H2AX XIAP CASP3 CASP8

Gene list: Lymphoma, Mantle-Cell
Link: http://ctdbase.org/detail.go?type=disease&acc=MESH:D020522
